GO term: UDP-glucose:glycoprotein glucosyltransferase activity
Species: Sus scrofa
Database: Gene Ontology annotations
Description: Catalysis of the addition of UDP-glucose on to asparagine-linked (N-linked) oligosaccharides of the form Man7-9GlcNAc2 on incorrectly folded glycoproteins.
Identifier: GO:0003980
Synonyms: UGGT activity
Parent terms: is a UDP-glucosyltransferase activity
Aspect: molecular function
Evidence codes: IEA electronic annotation

Genes annotated directly (2):
- UGGT1 (UDP-glucose glycoprotein glucosyltransferase 1): enables, IEA
- UGGT2 (UDP-glucose glycoprotein glucosyltransferase 2): enables, IEA
